# ocular

Organism: Homo sapiens
Source: Harmonizome dataset GeneRIF Biological Term Annotations
Set type: biological term
Association: gene-biological term associations from literature-supported statements describing functions of genes
Measurement: association by literature curation

Genes (224):
VEGFC, SLC13A3, LHX2, IL17RC, HLA-DRB1, LAMB2, CD44, SST, MTHFR, SSTR1, BLTP3B, NOS3, SLC4A4, MALT1, S100A9, POMT2, GNAQ, VCAN, F2, IGKV@, TEAD4, NR3C1, SMOC1, CARD11, BCL6,
JAK1, CHD7, TNF, NGF, CCL2, HCCS, FAS, CDKN2A, SALL2, PITX2, VHL, INSL3, MRE11, S1PR2, SOX2, SELENOP, CCR7, FOXC1, MYD88, IL33R, HLA-A, MICA, ADRB2, THBS1, PPFIA2,
CCN2, AQP4, IGF1R, PDE6B, MFRP, CFH, CIITA, ARG2, POMT1, KCNV2, STRA6, MMP2, ALG1, TGM2, ARMS2, SRSF3, BAP1, MMP10, PTPRR, PAX6, SLC16A3, TFF3, COL2A1, ATP2A1, PGF,
IFNB1, CLU, MAF, IL4R, RHOA, ANGPT2, S100A7, IL22, LIMK1, AAAS, SERPINF1, MMP9, TYR, CACNA1A, EDN1, LOX, GDF6, CTNNB1, HMMR, SCN4A, PRG4, NHS, NPHP1, KIF21A, PAX2,
RARA, BMP4, TAC1, ARG1, BEST1, PTGER3, ZEB2, BCL10, TGIF1, NFKB1, CHN1, CXCL8, MYO7A, RS1, PILRA, DHCR7, ADGRV1, PDGFRA, VKORC1, VTN, MYP3, APTX, MYOC, FBN1, PAWR,
CLDN19, CYP1B1, HES3, IGLV@, FOXP3, WDR36, GPR143, TSLP, TLR2, ABCB6, SSTR2, HLA-DRA, FOXD3, TFAP2A, RAB3GAP1, ICAM1, XDH, RPE65, CYP27B1, MC1R, TWIST1, FGFR2, MT-ND2, NLRP1, F5,
GH1, AGMAT, TTR, MET, TNFSF18, OPTN, OCA2, TNFAIP3, IL2, OTX2, HSPB1, AKR1B1, NOD2, SLC16A7, CX3CL1, CYP4V2, MYC, ACE, HMGB1, PITX3, AOC3, NPTX2, MUC16, IL33, LTBP2,
MIR146A, CXCL13, FKBP4, TLR3, PAX5, VPS13B, S100A8, TWNK, COL1A1, VSX2, KIT, MYP11, VEGFA, IRAK4, CD8A, IL13, PROCR, IFNG, PTPN22, COL4A4, RLN2, CD79B, EPAS1, GDF3, RXFP2,
DNMT3L, PRSS56, GLA, OPN4, TYRP1, SAMD11, ADAMTSL4, MMP1, PLTP, KDR, TKTL1, MIR155, MUC5AC, SLC45A2, MYCN, C3, PTGER4, DEFB1, BEST2, C1QTNF5, LACRT, MUC20, NOTCH3, HLA-DQA1
